# GOBP_HYDROGEN_PEROXIDE_BIOSYNTHETIC_PROCESS

Organism: Homo sapiens
Source: MSigDB 2026.2.Hs, GO biological process

hydrogen peroxide biosynthetic process

Members (13):
- ACOX1 (acyl-CoA oxidase 1)
- CYBA (cytochrome b-245 alpha chain)
- DUOX1 (dual oxidase 1)
- DUOX2 (dual oxidase 2)
- DUOXA1 (dual oxidase maturation factor 1)
- DUOXA2 (dual oxidase maturation factor 2)
- FYN (FYN proto-oncogene, Src family tyrosine kinase)
- MAOB (monoamine oxidase B)
- MPV17L (MPV17 mitochondrial inner membrane protein like)
- SOD1 (superoxide dismutase 1)
- SOD2 (superoxide dismutase 2)
- STAT3 (signal transducer and activator of transcription 3)
- ZNF205 (zinc finger protein 205)

Exact source: GO:0050665
